SKA2 (Homo sapiens): relations recorded in curated interaction databases

SKA2 interacts with ARID4A (BioGRID) [PMID 33961781]; CALML3 (BioGRID) [PMID 33961781]; CORO1A (BioGRID) [PMID 33961781]; DCTN1 (IntAct/BioGRID) [PMID 26638075]; DSG4 (BioGRID) [PMID 33961781]; DSN1 (BioGRID) [PMID 22371557]; DUSP16 (BioGRID) [PMID 33961781]; EZR (IntAct/BioGRID) [PMID 29568061]; FAAP100 (BioGRID) [PMID 33961781]; HAUS1 (IntAct/BioGRID) [PMID 28514442, 33961781]; HMOX2 (IntAct/BioGRID) [PMID 21988832]; HSPA8 (IntAct/BioGRID) [PMID 29568061]; IFT57 (IntAct/BioGRID) [PMID 32296183]; KIAA0753 (IntAct/BioGRID) [PMID 26638075]; KLHL5 (BioGRID) [PMID 33961781]; PIPSL (BioGRID) [PMID 33961781]; PPP2R2B (IntAct/BioGRID) [PMID 19156129, 33961781]; PPP2R2C (BioGRID) [PMID 33961781]; PRKD3 (IntAct/BioGRID) [PMID 21988832]; RALY (IntAct/BioGRID) [PMID 32296183, 33961781]; RALYL (IntAct/BioGRID) [PMID 26186194, 28514442, 33961781]; S100A2 (BioGRID) [PMID 33961781]; S100A3 (BioGRID) [PMID 33961781]; SKA1 (IntAct/BioGRID/HPRD) [PMID 17093495, 19360002, 22371557, 26496610, 33961781]; SKA3 (IntAct/BioGRID) [PMID 19360002, 26496610, 28514442, 33106477, 33961781].
SKA2 interacts with SPC24 (BioGRID) [PMID 22371557]; SPICE1 (IntAct/BioGRID) [PMID 26638075]; TIPARP (BioGRID) [PMID 35439318]; VSIG8 (BioGRID) [PMID 33961781].
SKA2 is in a complex with SKA1 (IntAct) [PMID 14681455, 21633384, 22483620]; SKA3 (IntAct) [PMID 14681455, 21633384, 22483620].